Gene set: MP_ABNORMAL_COSTAL_CARTILAGE_MORPHOLOGY
Species: Mus musculus
Database: MSigDB 2026.2.Mm, Mammalian Phenotype Ontology
Description: any structural anomaly of the nonvascular, resilient, flexible hyaline connective tissue that connects the end of a true rib to the sternum or the end of a false rib with the with the lower border of the costal cartilage above it
Exact source: MP:0006432

Members (7):
Bmal1, Col11a1, Fbn1, Fgfr3, Fstl1, Hdac4, Stac3
